Organism: Mus musculus
Source: Alliance of Genome Resources curated wild-type expression
Aspect: anatomical structure

Genes expressed here (183):
- Zfp979: (TS06, RT-PCR) PMID:26142281
- Sema6a: (TS08, RT-PCR) PMID:30026265; (TS08, immunohistochemistry) PMID:30026265
- Celsr3: (TS08, RNA in situ) PMID:17937400
- Klf4: (TS08, RT-PCR) PMID:30026265
- Ifitm3: (TS08, RNA in situ) PMID:14516695
- Stc1: (TS08, immunohistochemistry) PMID:11306181
- Acvr2b: (TS07, RNA in situ) PMID:7748787; (TS08, RNA in situ) PMID:7748787
- Celsr1: (TS08, RNA in situ) PMID:17937400
- Prmt5 (protein arginine N-methyltransferase 5): (TS06, immunohistochemistry) PMID:21159818
- Cgn: (TS06, immunohistochemistry) PMID:29186120; (TS08, immunohistochemistry) PMID:29186120; 1 more
- Dcaf13: (TS06, immunohistochemistry) PMID:30111536
- Ahctf1: (TS07, RNA in situ) PMID:15507119; (TS06, RNA in situ) PMID:15507119
- Atp6v0c: (TS06, immunohistochemistry) PMID:34588579
- Ecsit: (TS08, RNA in situ) PMID:14633973
- Sox2: (TS07, immunohistochemistry) PMID:24120664; (TS06, immunohistochemistry) PMID:33990559; 5 more
- Magee2: (TS08, RT-PCR)
- Meg3: (TS08, RNA in situ) PMID:9626496
- Fgf4: (TS06, RNA in situ) PMID:1618140; (TS07, RNA in situ) PMID:1618140; 3 more
- Platr4: (TS08, RT-PCR) PMID:28839193
- T (brachyury, T-box transcription factor T): (TS08, RNA in situ) PMID:9598343
- Cmklr2: (TS08, RT-PCR) PMID:24589776
- Epha1 (Eph receptor A1): (TS08, RNA in situ) PMID:16466970
- Zfp980: (TS06, RT-PCR) PMID:26142281
- Maged1: (TS08, RT-PCR)
- Evx1: (TS07, RNA in situ) PMID:7958869
- Tmem50b: (TS06, RT-PCR) PMID:26142281
- Zfp978: (TS06, RT-PCR) PMID:26142281
- Zdbf2: (TS08, RT-PCR) PMID:24589776
- Pias3: (TS06, immunohistochemistry) PMID:17991485
- Mapk3: (TS08, immunohistochemistry) PMID:28919206; (TS08, immunohistochemistry) PMID:12925581
- Platr27: (TS08, RT-PCR) PMID:28839193
- Dppa5a: (TS08, RNA in situ) PMID:16166252
- Mageb1: (TS08, RT-PCR)
- Smad5: (TS10, immunohistochemistry) PMID:30446626; (TS08, immunohistochemistry) PMID:12351174
- Rtcb: (TS08, RT-PCR) PMID:20510672
- Magea4: (TS08, RT-PCR)
- Smad2: (TS08, immunohistochemistry) PMID:21145499
- mt-Co2: (TS07, immunohistochemistry) PMID:32376682
- H1f0: (TS08, immunohistochemistry) PMID:28766996
- Nup133 (nucleoporin 133): (TS07, knock-in reporter) PMID:18539113
- Zfp42: (TS07, immunohistochemistry) PMID:38113263; (TS06, immunohistochemistry) PMID:38113263; 1 more
- Fgfr3: (TS06, RNA in situ) PMID:9771645
- Mageb18 (MAGE family member B18): (TS08, RT-PCR)
- Trip6: (TS08, RT-PCR) PMID:30026265; (TS08, immunohistochemistry) PMID:30026265
- Zfp600: (TS06, RT-PCR) PMID:26142281
- Dvl3: (TS06, immunohistochemistry) PMID:17005174
- Atrx: (TS08, RNA in situ) PMID:26477563
- Tes: (TS08, RNA in situ) PMID:17937400; (TS08, knock-in reporter) PMID:17937400
- Magee1: (TS08, RT-PCR)
- Pgap6: (TS08, RNA in situ) PMID:27881714
- Phc1: (TS06, immunohistochemistry) PMID:33990559
- Tet1: (TS07, knock-in reporter) PMID:28504700; (TS08, RT-PCR) PMID:25582196; 1 more
- Eomes: (TS08, RT-PCR) PMID:28839193; (TS07, RNA in situ) PMID:10716450; 2 more
- Dkk1: (TS08, immunohistochemistry) PMID:32521258; (TS08, RT-PCR) PMID:28839193; 1 more
- Zfp982: (TS06, RT-PCR) PMID:26142281
- H2ax: (TS07, immunohistochemistry) PMID:34381042; (TS08, immunohistochemistry) PMID:22579044; 1 more
- Taf4b: (TS10, RNA in situ) PMID:27026076
- Taf10: (TS07, RNA in situ) PMID:12773572
- Lamp2: (TS07, RNA in situ) PMID:30842444
- Snx1: (TS08, immunohistochemistry) PMID:32521258
- Pou5f1: (TS07, RNA in situ) PMID:20346354; (TS07, RNA in situ) PMID:1972777; 52 more
- Fzd7: (TS07, RNA in situ) PMID:17576136
- Dnmt3b: (TS08, immunohistochemistry) PMID:18814855; (TS08, immunohistochemistry) PMID:17938196; 3 more
- Mir302a (microRNA 302a): (TS08, RNA in situ) PMID:18710938
- Smad9: (TS08, immunohistochemistry) PMID:12351174; (TS10, immunohistochemistry) PMID:30446626
- Cenpa: (TS08, immunohistochemistry) PMID:25480920
- Borcs6: (TS06, knock-in reporter) PMID:35726782; (TS07, knock-in reporter) PMID:35726782
- Tmed2: (TS07, RNA in situ) PMID:20178780
- Dnmt3a (DNA methyltransferase 3A): (TS08, immunohistochemistry) PMID:17938196; (TS08, immunohistochemistry) PMID:38237590; 1 more
- Cdkn1a: (TS08, RT-PCR) PMID:28839193
- Gdf3: (TS06, RNA in situ) PMID:21047506; (TS07, RNA in situ) PMID:21047506
- Mecp2 (methyl CpG binding protein 2): (TS08, RNA in situ) PMID:15780747
- Fgfr4: (TS07, RNA in situ) PMID:9771645; (TS08, RNA in situ) PMID:9771645; 1 more
- Spp1: (TS06, RNA in situ) PMID:9649510
- Wnt3: (TS08, RNA in situ) PMID:15302604; (TS08, RT-PCR) PMID:28839193
- Cxadr: (TS07, immunohistochemistry) PMID:27226313; (TS06, immunohistochemistry) PMID:27226313
- Epo: (TS08, immunohistochemistry)
- Nucleolin: (TS08, immunohistochemistry) PMID:25480920; (TS07, immunohistochemistry) PMID:34381042
- Fgf8: (TS08, RNA in situ) PMID:7768185
- Dnaaf2: (TS08, RNA in situ) PMID:31107948
- Ptprv: (TS08, RNA in situ) PMID:8951793
- Rbm27: (TS06, RNA in situ) PMID:11839785
- Acvr2a: (TS08, RNA in situ) PMID:7748787
- Tfcp2l1: (TS06, immunohistochemistry) PMID:36504370
- Shc4: (TS06, RNA in situ) PMID:22948967
- Smad3: (TS08, immunohistochemistry) PMID:21145499
- Magea2: (TS08, RT-PCR)
- Cd2ap: (TS08, immunohistochemistry) PMID:18177421
- Mettl14: (TS08, immunohistochemistry) PMID:30110177
- Foxa2: (TS10, immunohistochemistry) PMID:23824574; (TS10, RNA in situ) PMID:23824574; 1 more
- Scpep1: (TS08, RT-PCR) PMID:30026265
- Lrp2: (TS08, immunohistochemistry) PMID:14983511
- Podxl: (TS06, immunohistochemistry) PMID:29186120; (TS08, immunohistochemistry) PMID:29186120; 1 more
- Itgb1: (TS08, immunohistochemistry) PMID:33691117; (TS06, immunohistochemistry) PMID:33691117; 1 more
- Pten: (TS08, immunohistochemistry) PMID:28387983
- Mageb3: (TS08, RT-PCR)
- Kazn: (TS08, immunohistochemistry) PMID:16086310; (TS08, RT-PCR) PMID:16086310
- Lin28b: (TS08, RT-PCR) PMID:30026265
- Otx2: (TS08, knock-in reporter) PMID:17980036; (TS08, knock-in reporter) PMID:19615442; 23 more
- Maged2: (TS08, RT-PCR)
- Eras: (TS07, RT-PCR) PMID:26269429
- Smarca4: (TS07, immunohistochemistry) PMID:27185875
- Ctnnb1: (TS08, immunohistochemistry) PMID:37419903; (TS08, immunohistochemistry) PMID:15366019; 2 more
- Yap1: (TS08, immunohistochemistry) PMID:21145499
- Yy1: (TS07, immunohistochemistry) PMID:22669107
- Trim28: (TS07, RNA in situ) PMID:20075919; (TS06, RNA in situ) PMID:20075919
- Mapk1: (TS08, immunohistochemistry) PMID:28919206; (TS08, immunohistochemistry) PMID:12925581
- Ccng1: (TS08, RT-PCR) PMID:28839193
- Mageb4: (TS08, RT-PCR)
- Gjb5: (TS08, RT-PCR) PMID:30026265
- Cnbp: (TS07, RNA in situ) PMID:12706888
- Kdm5b: (TS07, RNA in situ) PMID:17302988
- Tjp1: (TS07, immunohistochemistry) PMID:27226313
- Odc1: (TS06, immunohistochemistry) PMID:25516968
- Efna1: (TS07, immunohistochemistry) PMID:17039519
- Dusp6 (dual specificity phosphatase 6): (TS08, RT-PCR) PMID:30026265
- Mirc5: (TS08, knock-in reporter) PMID:24630794; (TS07, knock-in reporter) PMID:24630794
- Magea10 (MAGE family member A10): (TS08, RT-PCR)
- Jakmip2: (TS08, RT-PCR) PMID:30026265
- Psap (prosaposin): (TS08, RT-PCR) PMID:30026265
- Dtl: (TS07, immunohistochemistry) PMID:35711069; (TS08, immunohistochemistry) PMID:35711069
- Smad1: (TS08, knock-in reporter) PMID:12351174; (TS08, immunohistochemistry) PMID:12351174; 1 more
- Ovol2 (ovo like zinc finger 2): (TS08, knock-in reporter) PMID:16423343
- Myl9: (TS08, immunohistochemistry) PMID:33691117; (TS06, immunohistochemistry) PMID:33691117; 1 more
- Mageb5: (TS08, RT-PCR)
- Ca14: (TS08, RT-PCR) PMID:30026265
- Lpar4: (TS08, RT-PCR) PMID:30026265
- Magea6: (TS08, RT-PCR)
- Zic5: (TS08, RNA in situ) PMID:11044622
- Sall4: (TS08, RNA in situ) PMID:16790473; (TS08, knock-in reporter) PMID:18781635; 1 more
- Ppp1r35: (TS08, knock-in reporter) PMID:32628936
- Gpa33: (TS06, immunohistochemistry) PMID:11044613
- Id1 (inhibitor of DNA binding 1, HLH protein): (TS06, immunohistochemistry) PMID:31204172; (TS07, immunohistochemistry) PMID:31204172
- Pou3f1: (TS06, immunohistochemistry) PMID:27292645; (TS08, RNA in situ) PMID:24929964; 5 more
- Gba1: (TS07, RNA in situ) PMID:11749048
- Cripto: (TS08, RNA in situ) PMID:14623818; (TS08, RNA in situ) PMID:27881714; 9 more
- Rif1: (TS08, immunohistochemistry) PMID:15042697
- Myc: (TS08, immunohistochemistry) PMID:28919206
- Fzd10: (TS08, RNA in situ) PMID:17576136
- Prickle1: (TS08, RNA in situ) PMID:17937400
- Fgf5: (TS08, RNA in situ) PMID:25480920; (TS08, RNA in situ) PMID:1794310; 2 more
- Spic: (TS08, RT-PCR) PMID:30026265
- Tasor: (TS07, RNA in situ) PMID:28839193; (TS08, RNA in situ) PMID:28839193
- Magel2 (MAGE family member L2): (TS08, RT-PCR)
- Tgif1: (TS08, RNA in situ) PMID:16284942
- Foxh1 (forkhead box H1): (TS07, RNA in situ) PMID:16580991; (TS08, RNA in situ) PMID:10349617; 1 more
- Rlim: (TS06, immunohistochemistry) PMID:38113263; (TS07, immunohistochemistry) PMID:38113263; 1 more
- Fgfr2: (TS08, RNA in situ) PMID:1667382; (TS06, knock-in reporter) PMID:30552867
- Mir17: (TS07, RNA in situ) PMID:19073166
- Spry4: (TS07, knock-in reporter) PMID:29964027
- Nanog: (TS07, RNA in situ) PMID:15108323; (TS07, immunohistochemistry) PMID:27292645; 26 more
- Wnt2b: (TS08, RNA in situ) PMID:15880404
- Acvr1b: (TS08, RNA in situ) PMID:9512518; (TS07, RNA in situ) PMID:9512518
- Tsix: (TS06, RNA in situ) PMID:30842444; (TS08, RNA in situ) PMID:30842444; 1 more
- Epor: (TS08, immunohistochemistry)
- Stat3: (TS07, immunohistochemistry) PMID:19073166; (TS06, immunohistochemistry) PMID:21159818; 1 more
- Mirc20: (TS08, knock-in reporter) PMID:24630794; (TS07, knock-in reporter) PMID:24630794
- Mki67: (TS08, immunohistochemistry) PMID:28766996
- Celsr2: (TS08, RNA in situ) PMID:17937400
- Dnmt3l: (TS07, immunohistochemistry) PMID:18544626; (TS08, immunohistochemistry) PMID:38237590
- Rex2: (TS06, RT-PCR) PMID:26142281
- Platr20: (TS08, RT-PCR) PMID:28839193
- Vps26a: (TS08, RNA in situ) PMID:1638986
- Gja1: (TS07, immunohistochemistry) PMID:1315676
- Fst: (TS08, RT-PCR) PMID:30026265
- H1f10: (TS08, immunohistochemistry) PMID:28766996
- Mga (MAX gene associated): (TS08, knock-in reporter) PMID:25516968; (TS06, knock-in reporter) PMID:25516968
- Efna3 (ephrin A3): (TS07, immunohistochemistry) PMID:17039519; (TS08, RNA in situ) PMID:16466970
- Pgk1: (TS07, RNA in situ) PMID:30842444
- Dll3: (TS08, RNA in situ) PMID:9272948
- Mageh1 (MAGE family member H1): (TS08, RT-PCR)
- Bbc3: (TS08, immunohistochemistry) PMID:38489392; (TS07, immunohistochemistry) PMID:38489392
- Bysl (bystin-like): (TS08, immunohistochemistry) PMID:17055491
- Ccn5: (TS06, immunohistochemistry) PMID:22926930
- Zic3: (TS08, RNA in situ) PMID:15261827; (TS07, RNA in situ) PMID:15261827
- Fgfr1 (fibroblast growth factor receptor 1): (TS06, knock-in reporter) PMID:30552867; (TS07, knock-in reporter) PMID:30552867; 1 more
- Sdc1: (TS07, immunohistochemistry) PMID:1765004
- Zfp281: (TS08, immunohistochemistry) PMID:38237590
- Xist: (TS07, RNA in situ) PMID:30842444; (TS06, RNA in situ) PMID:30842444; 2 more
- Magea8: (TS08, RT-PCR)
- Nodal: (TS07, RNA in situ) PMID:7924997; (TS07, RNA in situ) PMID:16580991; 17 more
- Mageb16 (MAGE family member B16): (TS08, RT-PCR)
- Cdh1: (TS08, immunohistochemistry) PMID:28766996; (TS07, immunohistochemistry) PMID:23728800

Structure: epiblast
Identifier: EMAPA:16050
Parent terms: part of embryo; part of blastocyst; part of egg cylinder
